Mki67ip (nucleolar protein interacting with the FHA domain of MKI67)
Mus musculus, RegNetwork

Targets (44):
- Abce1 (ATP-binding cassette, sub-family E member 1)
- Eif2s1 (eukaryotic translation initiation factor 2, subunit 1 alpha)
- Gar1 (GAR1 ribonucleoprotein)
- Bysl (bystin-like)
- Cse1l (chromosome segregation 1 like)
- Emg1 (EMG1 N1-specific pseudouridine methyltransferase)
- Nip7 (NIP7, nucleolar pre-rRNA processing protein)
- Nop58 (NOP58 ribonucleoprotein)
- Gtpbp4 (GTP binding protein 4)
- Gnl2 (guanine nucleotide binding protein nucleolar 2)
- Pwp1 (PWP1 homolog, endonuclein)
- Lyar (Ly1 antibody reactive clone)
- Ppan (peter pan homolog)
- Utp4 (UTP4 small subunit processome component)
- Tsr1 (TSR1 20S rRNA accumulation)
- Psmd12 (proteasome (prosome, macropain) 26S subunit, non-ATPase, 12)
- Rrp15 (ribosomal RNA processing 15 homolog)
- Brix1 (BRX1, biogenesis of ribosomes)
- Nop2 (NOP2 nucleolar protein)
- Pno1 (partner of NOB1 homolog)
- Dkc1 (dyskeratosis congenita 1, dyskerin)
- Nhp2 (NHP2 ribonucleoprotein)
- Nmd3 (NMD3 ribosome export adaptor)
- Ebna1bp2 (EBNA1 binding protein 2)
- Rrs1 (ribosome biogenesis regulator 1)
- Ddx21 (DExD box helicase 21)
- Eef1e1 (eukaryotic translation elongation factor 1 epsilon 1)
- Rpf2 (ribosome production factor 2 homolog)
- Ftsj3 (FtsJ RNA 2'-O-methyltransferase 3)
- Riok2 (RIO kinase 2)
- Casp7 (caspase 7)
- Pum3 (pumilio RNA-binding family member 3)
- Esf1 (ESF1 nucleolar pre-rRNA processing protein homolog)
- Wdr12 (WD repeat domain 12)
- Wdr43 (WD repeat domain 43)
- Rpf1 (ribosome production factor 1 homolog)
- Mak16 (MAK16 homolog)
- Wdr75 (WD repeat domain 75)
- Apex1 (apurinic/apyrimidinic endonuclease 1)
- Nop56 (NOP56 ribonucleoprotein)
- Rars1 (arginyl-tRNA synthetase 1)
- Ltv1 (LTV1 ribosome biogenesis factor)
- Dcaf13 (DDB1 and CUL4 associated factor 13)
- Gnl3 (guanine nucleotide binding protein nucleolar 3)
